microRNA set: vascular associated smooth muscle cell proliferation (GO:1990874)
Species: Mus musculus
Database: miEAA, GO Annotations indirect mature

microRNAs (25):
mmu-miR-149-5p mmu-miR-17-5p mmu-miR-103-3p mmu-miR-362-3p mmu-miR-205-5p mmu-miR-3473c mmu-miR-223-3p mmu-miR-128-3p mmu-miR-181a-5p mmu-miR-301b-3p mmu-miR-9-5p mmu-miR-541-5p mmu-miR-758-3p mmu-miR-31-5p mmu-miR-24-3p mmu-miR-3103-3p mmu-miR-150-5p mmu-miR-34b-5p mmu-miR-692 mmu-miR-466i-3p mmu-miR-15a-5p mmu-miR-329-3p mmu-miR-137-3p mmu-miR-155-5p mmu-miR-5101
